# regulation of angiogenesis

Organism: Canis lupus familiaris
Source: Gene Ontology annotations
Aspect: biological process
Evidence codes: IBA biological aspect of ancestor; IEA electronic annotation; ISS sequence or structural similarity

Any process that modulates the frequency, rate or extent of angiogenesis.

Genes annotated directly (4):
- VASH2 (vasohibin 2): involved in, IEA; IBA
- BMPER (BMP binding endothelial regulator): involved in, IBA
- LEP (leptin): involved in, IEA; ISS
- VASH1 (vasohibin 1): involved in, IEA; IBA

Genes annotated directly: involved in, IEA (13):
ADGRA2, EGLN1, EPHA2, ITGA5, OR10J5, PIK3CG, PLXND1, RAPGEF3, RECK, RNH1, SP100, TEK, TNFRSF12A

Further genes annotated to more specific terms (124):
GATA2 FOXO4 MTDH ATF2 BTG1 PTK2B NAXE PGK1 PRKD2 PRKCB TNN ADGRB1 ALOX5 JCAD C3AR1 COL4A2 NODAL TNF ECM1 CCBE1 RHOB CREB3L1 CD34 CNMD ADGRB2
JMJD8 KRIT1 THBS1 FOXC2 C5 DAB2IP GATA4 CD36 ANGPTL3 VEGFA EPHA1 ISL1 CLDN5 CLIC3 FOXJ2 ANXA3 AGO2 GLUL WNK1 ISM1 COL4A3 PIK3CB FGF1 PLCG1 CDH5
AGGF1 PGF HGS GREM1 SARS1 HK2 ADGRB3 WNT5A CTNNB1 SFRP2 AKT3 IL1B MINAR1 SEMA3E C3 EFNA3 VEGFB THBS2 FLT1 TNMD AGO1 HMOX1 TGFB2 VEGFC HSPB6
ECSCR RELA VEGFD SEMA4A PML HRG CCR2 CXCL10 EMILIN2 ANGPT4 JAK1 APOH CXCR3 AQP1 CCR3 FASLG CXCL8 PPP1R16B THBS4 GATA6 TSPAN18 HOXA5 SIRT6 LRG1 TLR3
GDF2 RHOJ TGM2 ATP2B4 EMILIN1 SP1 KDR HIF1A DSG2 ITGB8 SPRED1 SPHK1 SERPINE1 STAB1 HIPK2 C5AR1 SERPINF1 TIE1 XBP1 KLF2 BRCA1 RGCC ABL1 PDPK1

Identifier: GO:0045765
Parent terms: is a regulation of anatomical structure morphogenesis; is a regulation of vasculature development
Regulates: regulates angiogenesis
Child terms with annotated genes: negative regulation of angiogenesis (52); positive regulation of angiogenesis (78); regulation of vascular wound healing (5); regulation of sprouting angiogenesis (20); regulation of blood vessel branching (3)
